tRNA methylation
Xenopus laevis, Gene Ontology annotations

The posttranscriptional addition of methyl groups to specific residues in a tRNA molecule.

Identifier: GO:0030488
Parent terms: is a RNA methylation; is a tRNA modification
Child terms with annotated genes: mitochondrial tRNA methylation (1); tRNA (guanine-N7)-methylation (2)
Aspect: biological process
Evidence codes: IEA electronic annotation; ISS sequence or structural similarity

Genes annotated directly (1):
- nsun2.S (NOP2/Sun RNA methyltransferase 2 S homeolog): acts upstream of or within, ISS; IEA

Genes annotated directly: acts upstream of or within, IEA (9):
- alkbh8.S (alkB homolog 8, tRNA methyltransferase S homeolog)
- mettl6.L (methyltransferase 6, tRNA N3-cytidine L homeolog)
- mettl6.S (methyltransferase 6, tRNA N3-cytidine S homeolog)
- trmt13.L (tRNA methyltransferase 13 homolog (S. cerevisiae) L homeolog)
- trmt5.L (tRNA methyltransferase 5 L homeolog)
- trmt6.L (tRNA methyltransferase 6 L homeolog)
- trmt6.S (tRNA methyltransferase 6 S homeolog)
- trmt61a.L (tRNA methyltransferase 61A L homeolog)
- trmt61b.L (tRNA methyltransferase 61B L homeolog)

Further genes annotated to more specific terms (2):
mettl1.L wdr4.S
